Set: Spinocerebellar ataxia type 31 ORPHA:217012
Species: Homo sapiens
Database: Enrichr library Orphanet Augmented 2021
Set type: genes associated with a disease
Resource: http://www.orphadata.org/

Genes (101):
AAK1, ABCA9, AC002429, AC008072, ADAM32, AKR1B15, AL023806, AP002962, ASB4, ASPA, BAZ2B, BEAN1, BEST1, C2orf92, CA5A, CACNA1A, CATSPERG, CCDC122, CCDC144A, CCDC30, CDKL5, CFAP69, CHRM5, CLN5, CNGB1,
CROCCP3, CSMD3, CYP46A1, CYP4F8, DYNAP, FAM186A, FAM228B, FBXL20, FBXW12, GALR1, GRM6, GTF2IP7, HNRNPA1P54, HTN1, HTR3B, IGFL4, INTU, IQCF3, KCNB1, KCNJ6, KCNV1, KIR3DX1, LASP1NB, LHFPL5, LINC02898,
LRRC74B, MCF2L2, MROH7, MYO15A, NOPCHAP1, NPAP1, NPFFR1, NXNL2, OLA1P3, OPHN1, OPRM1, PATE4, PCDHA4, PDE6A, PDZD7, PKD1L2, PLEKHD1, POU5F2, PPIAL4G, PPP5D1P, RGR, RGSL1, RILPL1, RPAP2, RPH3A,
SCAND2P, SCRG1, SEC14L6, SLC14A2, SLC1A6, SLC24A4, SLC27A1, SLC35E3, SPATA6L, SZT2, TEX35, TMC2, TMEM78, TOGARAM2, TRAPPC3L, TRIM73, TTC34, TTC7B, WHAMMP3, WTIP, YWHAQP5, ZBTB8B, ZC3H11D, ZNF333, ZNF471,
ZNF774
